Organism: Bos taurus
Source: Gene Ontology annotations
Aspect: molecular function
Evidence codes: IEA electronic annotation

Genes annotated directly (1):
- NEDD4 (NEDD4 E3 ubiquitin protein ligase): enables, IEA

Further genes annotated to more specific terms (22):
LYNX1, COMMD1, CSN2, CALM2, SCN3B, P00974, TNNI3, TMC7, WNK4, STOML3, NEDD4L, LOC783879, SCN1B, LAMP1, A0AAA9S9T4, PHPT1, PACSIN3, FKBP1B, CFTR, SLC30A1, MCUB, FKBP1A

GO term: channel inhibitor activity
Binds to and stops, prevents, or reduces the activity of a channel.
Identifier: GO:0016248
Parent terms: is a channel regulator activity; is a transporter inhibitor activity
Child terms with annotated genes: ion channel inhibitor activity (23)
